Scheie syndrome
Danio rerio, Alliance of Genome Resources disease annotations

A mucopolysaccharidosis characterized by corneal clouding, facial dysmorphism and normal lifespan.

Identifier: DOID:0060222
Synonyms: MPS1-S; MPS5; MPS V; mucopolysaccharidosis 5; mucopolysaccharidosis I S; mucopolysaccharidosis Is
Parent terms: is a mucopolysaccharidosis I; is a syndrome
Evidence codes: IEA electronic annotation

Associated genes (1):
- idua (alpha-L-iduronidase): implicated via orthology, IEA based on IDUA (Hsa)
